Organism: Danio rerio
Source: FishEnrichr library GO Biological Process GeneRIF
Set type: genes linked to the term through PubMed papers that mention both

Genes (11):
rab6a rhol dync1h1 dzank1 rho ift122 s1pr2 ahi1 grk3 ninl kif3a

Set: rhodopsin metabolic process (GO:0046154)
